# myotonia

Organism: Homo sapiens
Source: Harmonizome dataset HPO Gene-Disease Associations
Set type: phenotype
Association: gene-phenotype associations by mapping disease genes to disease phenotypes
Measurement: association by data aggregation

An involuntary and painless delay in the relaxation of skeletal muscle following contraction or electrical stimulation. (Human Phenotype Ontology, HP_0002486)

Genes (13):
CAVIN1 PIK3R1 CACNA1A UCHL1 PFKM HSPG2 HINT1 CNBP CLCN1 CAV3 SCN4A LIFR DMPK

Link: http://compbio.charite.de/hpoweb/showterm?id=HP:0002486
